pimozide
Rattus norvegicus, DrugCentral

Targets (10):
- Drd2 (dopamine receptor D2): pIC50 9.4; gpcr
- Htr6 (5-hydroxytryptamine receptor 6): antagonist; pKi 7.2; gpcr
- Drd1 (dopamine receptor D1): pIC50 9.4; gpcr
- Scn2a (sodium voltage-gated channel alpha subunit 2): pIC50 6.47; ion channel
- Cacna1g (calcium voltage-gated channel subunit alpha1 G): blocker; pIC50 7.5; ion channel
- Drd5 (dopamine receptor D5): pIC50 9.4; gpcr
- Drd3 (dopamine receptor D3): pIC50 9.4; gpcr
- Drd4 (dopamine receptor D4): pIC50 9.4; gpcr
- Cacna1h (calcium voltage-gated channel subunit alpha1 H): blocker; pIC50 7.3; ion channel
- Htr7 (5-hydroxytryptamine receptor 7): pKi 9.3; gpcr
